# ZNF419 (zinc finger protein 419)

Organism: Homo sapiens
Source: ChEA3, Enrichr query co-occurrence library
Content: the 300 genes that most often appear with the factor in gene lists submitted for enrichment analysis

Co-occurring genes (297):
EGR1, NCOA3, DDIT3, ZNF211, ZNF773, ZNF772, COLEC11, CDKN1A, DDIT4, BTG1, ZNF550, TSC22D3, ZNF226, ZNF83, PPP1R15A, ZNF606, ATF3, TXNIP, PMAIP1, SLC7A11, SESN2, FEM1C, DUSP5, ZNF134, LCOR,
VSIG2, LRIG1, GADD45A, ZNF274, ZNF529, CHAC1, ZNF416, GDF15, FOS, ZNF350, DUSP12, ASNS, SMIM29, SERPINB8, ZNF264, RGS2, PRNP, LRATD2, CREB5, HOOK2, MYC, BHLHE40, ZFP82, ZNF585A, FGFR1,
SGK1, HHAT, VEGFA, ZNF329, KLF6, ZNF84, DDR2, IRS2, SLC38A1, ZSCAN18, ADM, MKNK2, ZNF222, ZNF28, OGT, IFIT1, ZNF528, PXDN, HMOX1, RHOB, ZNF227, ZNF460, JUNB, ZNF43, MOCOS,
KLF4, ZNF331, ZNF701, ID1, AURKB, CPEB4, ZNF256, PSAT1, ZNF304, SLC1A5, POLR1G, NEURL1, ZNF180, PIGU, BIRC3, SOX4, DDOST, ZFP36, ABCA1, ZNF302, ZNF587, ZNF260, NFKBIZ, H2BC5, CTDSP2,
HDAC9, IFIT3, ZNF615, ZNF160, EFNA2, MYLIP, TNFRSF10B, GADD45B, BTG2, MXD1, ZNF266, DHRS3, CYLD, KLF2, PCK2, LPP, ZNF426, JAG1, CEBPG, LDLR, TUBB2A, PCDHB16, ARID5B, TNFAIP3, NFIL3,
ARRDC3, ZNF224, ID3, GABARAPL1, HERPUD1, ZNF548, CHD6, DPYSL2, FOXO3, KLHL24, TP53INP1, ZNF91, ZNF568, MAFB, JUN, JMY, ZNF155, ZNF429, TRIB3, KMT2C, STC2, HBEGF, ZNF268, ZNF549, THBS1,
GARS1, VCAN, OAS1, MAP1LC3B, HBP1, SRCAP, BCL6, PDCD4, ZNF551, KDM6B, BBC3, MDM2, WSB1, TCF7L2, SLC3A2, ZNF140, ZNF776, ASS1, TRAF3, MTHFD2, P4HA2, RSRP1, CIRBP, PRKCSH, MCM2,
ING4, UPP1, IRF1, IFIT2, ZNF14, ZNF671, ZNF440, ZNF493, PLPPR3, IRF7, ZFP62, JDP2, ZEB1, ZNF234, MCL1, SMG1, YPEL3, MXI1, ISG20, CD44, NIBAN1, SLC7A5, WARS1, OSER1, ZNF875,
IFI6, ZNF117, MELTF, ZFP28, SOCS2, ZNF320, MLF2, SLC38A2, ANKRD12, ZNF566, ZNF30, ZNF470, PTP4A3, NFIB, PDE4D, ZNF223, PDPK1, KDM5B, EPRS1, SLC2A3, MARCKS, GNPDA1, ANKRA2, TGIF1, ZNF45,
ZNF557, RIPOR2, ANKZF1, IFI44, XBP1P1, ZKSCAN1, JARID2, PFKFB3, MRTFA, DMTF1, KAT6B, ADRB2, CXCL8, ZNF468, ZNF254, ZNF570, STAT1, H2BC21, NFIC, SLFN5, MEF2C, SMAD7, ZNF571, RND3, PDE4DIP,
CPA4, PHGDH, MSX1, MTUS1, SQSTM1, ZBTB20, TNFRSF12A, ZNF420, KHDC4, ZNF544, CCNT2, HECA, CEBPB, DHX8, ZNF8, ANKRD11, RREB1, CELSR1, ABCG1, ABLIM1, ZNF239, ZNF461, CREBRF, ZNF181, ZNF443,
ITM2C, POLR1B, VAV3, HOOK1, N4BP2L2, H2AC6, ATF4, ZNF780A, ZNF586, ZNF85, FANCA, BTN3A2, ULK1, PHLDA3, NRIP3, ZFP30, IRF2BP2, TOB1, PIK3R1, MX1, FOSL1, ZNF616
